Term: histiocytosis-lymphadenopathy plus syndrome
Species: Homo sapiens
Database: DISEASES (Jensen lab), knowledge channel; confidence from 1 to 5
Description: A syndrome characterized by histiocytosis, hyperpigmentation, hypertrichosis, hepatosplenomegaly, heart anomalies, hearing loss, hypogonadism, and reduced height that has material basis in homozygous or compound heterozygous mutation in SLC29A3 on 10q22.1. This syndrome comprises features from 4 histiocytic disorders that were previously considered distinct: Faisalabad histiocytosis, sinus histiocytosis with massive lymphadenopathy, H syndrome, and pigmented hypertrichosis with insulin-dependent diabetes mellitus syndrome.
Identifier: DOID:0111278
Synonyms: Asrar Facharzt Haque Syndrome; Faisalabad histiocytosis; familial Rosai-Dorfman disease; histiocytosis and lymphadenopathy with or without cutaneous, cardiac, and/or endocrine features, joint contractures, and/or deafness; Histiocytosis with Joint Contractures and Sensorineural Deafness; HJCD
Parent terms: is a autosomal recessive disease; is a sensorineural hearing loss; is a syndrome; is a Sinus Histiocytosis; is a Contracture; is a Hoarseness

Genes annotated directly (1):
- SLC29A3 (solute carrier family 29 member 3): confidence 5, MedlinePlus
